Pathway: FBXL7 down-regulates AURKA during mitotic entry and in early mitosis
Species: Rattus norvegicus
Database: Reactome, Enrichment Map gene sets
Identifier: R-RNO-8854050.1
Note: members projected from human orthologs

Genes (42):
Adrm1, Aurka, Cul1, Fbxl18, Fbxl7, Psma1, Psma2, Psma3, Psma4, Psma5, Psma6, Psma7, Psmb1, Psmb2, Psmb3, Psmb4, Psmb5, Psmb6, Psmb6l1, Psmb7, Psmc1, Psmc2, Psmc3, Psmc4, Psmc5,
Psmc6, Psmd1, Psmd11, Psmd12, Psmd13, Psmd14, Psmd2, Psmd3, Psmd6, Psmd7, Psmd8, Rbx1, Rps27a, Skp1, Ubb, Ubbl1, Ubc
